Lynch syndrome
Mus musculus, Alliance of Genome Resources disease annotations

A syndrome that is characterized by an increased risk for colon cancer and cancers of the endometrium, ovary, stomach, small intestine, hepatobiliary tract, urinary tract, brain, and skin and has material basis in mutation of mismatch repair genes that increases the risk of many types of cancers.

Identifier: DOID:3883
Synonyms: APC-mutation negative familial colorectal cancer; familial nonpolyposis colon cancer; hereditary defective mismatch repair syndrome; hereditary non-polyposis colon cancer; hereditary nonpolyposis colon cancer; Hereditary non-polyposis colon cancer syndrome
Parent terms: is a autosomal dominant disease; is a Hereditary Neoplastic Syndromes; is a Colorectal Neoplasms; is a DNA Repair-Deficiency Disorders
Child terms with annotated genes: hereditary nonpolyposis colorectal cancer type 8 (2); Lynch syndrome 1 (1); hereditary nonpolyposis colorectal cancer type 5 (1); hereditary nonpolyposis colorectal cancer type 6 (1); hereditary nonpolyposis colorectal cancer type 2 (3); hereditary nonpolyposis colorectal cancer type 4 (1); hereditary nonpolyposis colorectal cancer type 7 (1)
Evidence codes: IEA electronic annotation; TAS traceable author statement

Associated genes (36):
- Pms1 (PMS1 homolog 1, mismatch repair system component): implicated via orthology, IEA based on PMS1 (Hsa)
- E2f4 (E2F transcription factor 4): implicated via orthology, IEA based on E2F4 (Hsa)
- Smad3 (SMAD family member 3): implicated via orthology, IEA based on SMAD3 (Hsa)
- Rnasel (ribonuclease L (2', 5'-oligoisoadenylate synthetase-dependent)): implicated via orthology, IEA based on RNASEL (Hsa)
- Gstm3 (glutathione S-transferase, mu 3): implicated via orthology, IEA based on GSTM1 (Hsa)
- Msh2 (mutS homolog 2): implicated, TAS PMID:19931261; TAS (Msh2<tm1Htr>) PMID:9443401; TAS (Msh2<tm2.1Rak>) PMID:19931261 | implicated via orthology, IEA based on MSH2 (Hsa), MSH2 (Sce); IEA based on MSH2 (Hsa)
- Gstm1 (glutathione S-transferase, mu 1): implicated via orthology, IEA based on GSTM1 (Hsa)
- Slc22a28 (solute carrier family 22, member 28): implicated via orthology, IEA based on SLC22A9 (Hsa)
- Slc22a29 (solute carrier family 22. member 29): implicated via orthology, IEA based on SLC22A9 (Hsa)
- Gstm2 (glutathione S-transferase, mu 2): implicated via orthology, IEA based on GSTM1 (Hsa)
- Acvr2a (activin receptor IIA): implicated via orthology, IEA based on ACVR2A (Hsa)
- Marcks (myristoylated alanine rich protein kinase C substrate): implicated via orthology, IEA based on MARCKS (Hsa)
- Tgfbr1 (transforming growth factor, beta receptor I): implicated via orthology, IEA based on TGFBR1 (Hsa)
- Tcf4 (transcription factor 4): implicated via orthology, IEA based on TCF4 (Hsa)
- Slc22a26 (solute carrier family 22 (organic cation transporter), member 26): implicated via orthology, IEA based on SLC22A9 (Hsa)
- Ca2 (carbonic anhydrase 2): marker via orthology, IEA based on CA2 (Hsa)
- Gstt1 (glutathione S-transferase, theta 1): implicated via orthology, IEA based on GSTT1 (Hsa)
- Rnaset2b (ribonuclease T2B): implicated via orthology, IEA based on RNASET2 (Hsa)
- Gstm6 (glutathione S-transferase, mu 6): implicated via orthology, IEA based on GSTM1 (Hsa)
- Slc22a27 (solute carrier family 22, member 27): implicated via orthology, IEA based on SLC22A9 (Hsa)
- Rnaset2a (ribonuclease T2A): implicated via orthology, IEA based on RNASET2 (Hsa)
- Ca9 (carbonic anhydrase 9): marker via orthology, IEA based on CA9 (Hsa)
- Smad2 (SMAD family member 2): implicated via orthology, IEA based on SMAD2 (Hsa)
- Slc22a30 (solute carrier family 22, member 30): implicated via orthology, IEA based on SLC22A9 (Hsa)
- Ca12 (carbonic anhydrase 12): marker via orthology, IEA based on CA12 (Hsa)
- Mre11a (MRE11A homolog A, double strand break repair nuclease): implicated via orthology, IEA based on MRE11 (Hsa)
- Smad4 (SMAD family member 4): implicated via orthology, IEA based on SMAD4 (Hsa)
- Taf1b (TATA-box binding protein associated factor, RNA polymerase I, B): implicated via orthology, IEA based on TAF1B (Hsa)
- Aste1 (asteroid homolog 1): implicated via orthology, IEA based on ASTE1 (Hsa)
- Msh6 (mutS homolog 6): implicated via orthology, IEA based on MSH6 (Hsa), msh-6 (Cel)
- Kras (Kras proto-oncogene, GTPase): implicated via orthology, IEA based on KRAS (Hsa)
- Mlh3 (mutL homolog 3): implicated via orthology, IEA based on MLH3 (Hsa)
- Slc22a19 (solute carrier family 22 (organic anion transporter), member 19): implicated via orthology, IEA based on SLC22A9 (Hsa)
- Tgfbr2 (transforming growth factor, beta receptor II): implicated via orthology, IEA based on TGFBR2 (Hsa)
- Pms2 (PMS1 homolog2, mismatch repair system component): implicated via orthology, IEA based on PMS2 (Hsa)
- Mlh1 (mutL homolog 1): implicated, TAS (Mlh1<tm1Rak>) PMID:10096563 | implicated via orthology, IEA based on MLH1 (Hsa), MLH1 (Sce)

Further genes annotated to more specific terms (2):
- Epcam (epithelial cell adhesion molecule)
- Fhit (fragile histidine triad gene)
